Organism: Bos taurus
Source: Gene Ontology annotations
Aspect: molecular function
Evidence codes: IEA electronic annotation

Genes annotated directly (1):
- CMAH (cytidine monophospho-N-acetylneuraminic acid hydroxylase): enables, IEA

GO term: CMP-N-acetylneuraminate monooxygenase activity
Catalysis of the reaction: CMP-N-acetyl-beta-neuraminate + 2 Fe(II)-[cytochrome b5] + 2 H+ + O2 = CMP-N-glycoloyl-beta-neuraminate + 2 Fe(III)-[cytochrome b5] + H2O.
Identifier: GO:0030338
Synonyms: CMP-N-acetylneuraminic acid hydroxylase activity
Parent terms: is a oxidoreductase activity, acting on paired donors, with incorporation or reduction of molecular oxygen, another compound as one donor, and incorporation of one atom of oxygen
